Organism: Homo sapiens
Source: Harmonizome dataset GeneRIF Biological Term Annotations
Set type: biological term
Association: gene-biological term associations from literature-supported statements describing functions of genes
Measurement: association by literature curation

Genes (441):
ABCC6, ABL1, ABL2, ACE, ACKR3, ACTN4, ADAMTS1, ADIPOQ, ADM, AGTR1, AIFM1, ALK, AMH, AMIGO2, ANXA2, APAF1, APC, APOC1, APOE, APP, ARAP2, ARF6, ARHGAP1, ARHGAP24, ARHGAP32,
ARHGEF2, ARHGEF25, ARHGEF4, ARL3, ARX, ATG2A, ATG2B, ATOH1, ATP5IF1, AURKA, AURKC, BANF1, BAX, BCAR1, BCS1L, BDNF, BIRC5, BOLA1, BRAF, BRCA1, BRCA2, BRMS1, BSCL2, C1QBP, CALM1,
CAPZA1, CASP8, CAV1, CCN1, CD209, CD34, CD4, CD44, CD74, CDC42, CDC42BPA, CDH1, CDKN2A, CDX2, CEBPB, CHCHD3, CHCHD6, CHI3L1, CHST6, CLDN1, CLN3, CLU, CLVS1, CLVS2, COL1A2,
COL2A1, COMP, COMT, CORO7, CPAP, CREM, CRK, CRLF3, CRYAA, CRYGD, CST3, CSTB, CTNNA1, CTNNB1, CTSK, CTTN, CXADR, CXCL12, CXCL13, CXCL8, CXCR4, CYC1, CYCS, CYP46A1, DAG1,
DAZL, DFFB, DISC1, DLC1, DLL4, DMPK, DNAH11, DNAJC11, DNM1L, DNMT1, DOCK1, DOCK3, DPF3, DRD3, DSCAML1, DTNBP1, DYNC1H1, E2F1, EDAR, EEF1A1, EFEMP1, EFNB2, EGFR, EIF4G1, EMP1,
ENPP1, EPHA1, EPN1, EPO, EPOR, ESR1, EWSR1, EZR, F11R, F2, FAS, FBN1, FDCSP, FGA, FGF20, FGFR3, FIS1, FLG, FLNA, FLT1, FLT3, FMR1, FNBP1L, FOXC2, FSCN1,
FTCD, FTH1, FZD7, GADD45B, GAPDH, GATA1, GDF11, GDPD1, GFAP, GFER, GFPT1, GHITM, GJA1, GLA, GNAQ, GPX1, GPX4, GSK3B, GUCY2D, HGF, HIF1A, HMGA1, HMGA2, HNF4A, HOXA1,
HOXA13, HRAS, HSD11B1, HSPA2, HSPA5, HSPB1, HSPB6, HTT, IAPP, ID1, IDH1, IFI6, IFNG, IGSF8, IL18, IL33, IL3RA, IL6, ILK, IMMT, INPPL1, INS, IQGAP1, ITGA4, ITGA5,
ITGB1, ITGB2, JUN, KCNH2, KCNJ5, KDM2B, KDR, KIF21A, KISS1, KISS1R, KLF2, KLF4, KLK2, KMT2A, KRAS, KRT20, KTN1, LBR, LEP, LGI1, LLGL1, LLGL2, LMNA, LPA, LRRK2,
MAD2L1, MAP2, MAPK8, MAPT, MARCHF5, MECP2, MEP1A, MEP1B, MET, MFN2, MGARP, MIA, MIR122, MIR1228, MIR200C, MIR205, MIR221, MIR222, MISP, MKLN1, MME, MMP1, MMP2, MPL, MPRIP,
MST1R, MSTN, MSTO1, MTHFR, MTM1, MTX1, MTX2, MUC1, MUC2, MUC5AC, MUC6, MYC, MYCN, MYLK, MYO1B, MYO3A, NANOG, NAPSA, NAT1, NCAM1, NDRG2, NEDD8, NEDD9, NEK1, NEWENTRY,
NF2, NFATC1, NFKB1, NGF, NHERF1, NKX2-1, NNMT, NOS1AP, NOS3, NPHS1, NR1I2, NR5A2, NRAS, NTRK1, NUDC, OC90, OPA1, OPA3, ORAI1, OSGIN1, OTOL1, PACSIN2, PAX3, PAX8, PBRM1,
PDCD6IP, PDGFRA, PDPN, PDYN, PECAM1, PEX11B, PEX16, PGR, PIK3CG, PINK1, PKD2, PLAG1, PLAU, PLAUR, PLEKHB1, PLEKHO1, PLXNB1, POSTN, POU5F1, PPP1R15A, PRINS, PRKACA, PRKCD, PRKCE, PRKCG,
PRKCH, PRKCI, PRKN, PROM1, PSEN1, PTK2, PTK2B, PTP4A2, RAB7A, RAC1, RAC2, RAF1, RANBP9, RAP1A, RAPH1, RB1, RBBP4, RCAN1, RELA, RET, RHOA, RHOBTB2, RILP, RIT1, RND3,
ROCK1, ROCK2, ROMO1, ROS1, RRBP1, SAG, SALL4, SAMM50, SCN1A, SCN5A, SCYL1, SDHB, SEC16A, SEC16B, SENP5, SERPINI1, SIGMAR1, SIL1, SINHCAF, SIVA1, SLC25A11, SLC2A1, SLC4A1, SLC6A4, SLC9A8,
SMAD1, SMAD2, SMAD3, SMAD4, SMAD5, SMARCA4, SMARCB1, SMN1, SNAI2, SNCA, SNRPB, SNRPN, SOD1, SOD2, SOX9, SPARC, SPG7, SS18L1, SSX1, ST13, STAT3, STMN3, SUDS3, SWAP70, SYNPO,
TAOK1, TARDBP, TBC1D15, TBX21, TCF4, TCF7L2, TCP11, THBD, THBS1, TIMP2, TNF, TNFRSF11B, TNFRSF9, TP53, TP53BP1, TP63, TPP1, TRIO, TSC1, TSC2, TWIST1, UCHL1, USO1, USP30, USP8,
UTRN, VASP, VDR, VEGFA, VHL, VPS39, VRK1, VTN, VWF, WAS, WASF3, WASL, WDR62, WNT1, WTIP, YWHAE

Gene list: morphology
